GO term: signal transduction in response to DNA damage
Species: Candida albicans SC5314
Database: Gene Ontology annotations
Description: A cascade of processes induced by the detection of DNA damage within a cell.
Identifier: GO:0042770
Synonyms: DNA damage response, signal transduction; response to DNA damage stimulus by intracellular signaling cascade
Parent terms: is a DNA damage response; is a intracellular signal transduction
Child terms with annotated genes: DNA damage checkpoint signaling (26)
Aspect: biological process
Evidence codes: IEP expression pattern; IMP mutant phenotype

Genes annotated directly (4):
- DCP2 (decapping enzyme complex catalytic subunit): acts upstream of or within, IMP PMID:38132782
- PSP2: acts upstream of or within, IMP PMID:38132782
- RAD53 (serine/threonine/tyrosine protein kinase): acts upstream of or within, IMP PMID:38132782; IEP PMID:41051314
- MEC1 (protein kinase): acts upstream of or within, IMP PMID:38132782

Further genes annotated to more specific terms (24):
- DOT1 (histone methyltransferase)
- MRE11 (MRX complex nuclease subunit)
- GCN1 (Gcn1p)
- MEC3 (Mec3p)
- GLC7 (type 1 serine/threonine-protein phosphatase catalytic subunit)
- CAALFM_C208380CA (protein kinase activating protein)
- CAALFM_C600770CA (uncharacterized protein)
- BMH1 (14-3-3 family protein)
- HTA1 (Hta1p)
- GIN1 (chromatin-modulating protein)
- CDC45 (DNA replication initiation factor)
- CAALFM_C400030CA (uncharacterized protein)
- CAALFM_C402700WA (uncharacterized protein)
- CDC7 (serine/threonine protein kinase)
- DUN1 (serine/threonine protein kinase)
- RAD50 (MRX complex DNA-binding subunit)
- CDC28 (cyclin-dependent serine/threonine-protein kinase)
- CAALFM_C600540WA (uncharacterized protein)
- CAALFM_C207530CA (serine/threonine protein kinase)
- GCN2 (serine/threonine-protein kinase)
- DDC1 (Ddc1p)
- TEL1 (DNA-binding protein kinase)
- SDS22 (type 1 protein phosphatase-activating protein)
- RAD9 (chromatin-binding protein)
